LINC01433 (long independently transcribed non-coding RNA 1433)
Homo sapiens, LncTarD

Positively regulated targets (2):
- STAT3 (signal transducer and activator of transcription 3): Hepatocellular carcinoma, ceRNA(miR-1301), cell proliferation(+);colony formation(+);cell invasion(+); PMID 30317567
- MYC (MYC proto-oncogene, bHLH transcription factor): Breast cancer, ceRNA(miR-2116-3p), cell proliferation(+);cell migration(+); PMID 30939038
